Transcription factor: ZSCAN30 (zinc finger and SCAN domain containing 30)
Species: Homo sapiens
Database: TFLink, small- and large-scale evidence

Targets (1521):
AAAS AARS2 ABCC5 ABHD12 ABHD13 ABHD14A ABHD14A-ACY1 ABHD14B ABHD6 ABI2 ABL2 ACACB ACAT2 ACIN1 ACTB ACTN1 ADAMTS3 ADAMTSL5 ADAP2 ADAR ADCK5 ADCY9 ADD2 ADGRL1 ADGRV1
ADIPOR1 ADNP ADPGK ADPRHL1 ADPRS ADRA2C ADSS1 AFF1 AFF3 AFG2A AGAP3 AGK AHSA2P AIF1L AIG1 AKAIN1 AKAP19 AKR7A2 AKT2 ALDH1A2 ALDH1L1 ALDH1L2 ALDH7A1 ALG1 ALG5
ALG6 ALKBH3 AMOTL1 AMOTL2 ANAPC4 ANK3 ANKLE2 ANKRD16 ANKRD2 ANKRD20A4P ANKRD40 ANKRD63 ANKS1B ANKS3 ANO8 ANTKMT ANXA11 ANXA5 AP2A2 AP3B1 AP3M2 AP3S2 AP4E1 AP5S1 APC2
APP ARF1 ARFGAP3 ARFRP1 ARHGAP12 ARHGAP22 ARHGAP28 ARHGAP44 ARHGAP45 ARHGDIA ARHGEF11 ARHGEF12 ARHGEF28 ARID1A ARID2 ARL5A ARL8B ARMC10 ARNT ARRDC1 ASAP2 ASB3 ASB6 ASF1A ASPSCR1
ASS1 ATAD2B ATG13 ATG14 ATIC ATL1 ATP11A ATP13A3 ATP13A4 ATP1B3 ATP6V0C ATP6V1H ATPAF1 ATR ATXN1 ATXN2L AURKAIP1 AUTS2 AXIN2 AZIN1 B3GALT4 B3GLCT B4GALT4 B4GALT7 BACH2
BAIAP2L1 BARHL1 BASP1 BATF3 BAZ2A BBIP1 BCAP29 BCAR1 BCAR3 BCCIP BCL11B BCL7A BCOR BDKRB2 BEND3 BEND6 BICD1 BICDL1 BIVM BMI1 BMP8A BMP8B BMPR1A BMS1 BNIP3
BOLA3 BPTF BRD3 BRD3OS BRF2 BSCL2 BTBD1 BTG3 BTK BTNL9 C11orf24 C11orf68 C17orf67 C17orf75 C18orf21 C3orf80 C4orf36 C5orf24 C7orf25 C8orf33 C8orf88 CABIN1 CABLES1 CACNB3 CAD
CALCOCO1 CAMK1 CAMK2G CAMLG CAPN14 CAPN2 CAPN5 CAPRIN1 CARD19 CARHSP1 CBFB CBX4 CCAR2 CCDC102A CCDC106 CCDC112 CCDC159 CCDC57 CCDC7 CCDC88C CCNJ CCNL1 CCT6B CD55 CD63
CDC20B CDC25C CDC42EP4 CDC42SE1 CDC42SE2 CDH23 CDIP1 CDK10 CDK14 CDK17 CDK5RAP1 CDKN1A CDT1 CEBPA CELF2 CELSR1 CENPBD1P CENPC CENPU CEP57L1 CEP89 CERCAM CERS6 CFAP206 CFAP410
CFAP52 CFAP77 CFDP1 CGN CH25H CHCHD4 CHCHD6 CHD3 CHFR CHLSN CHMP7 CHRNA3 CHSY1 CHTF18 CILK1 CIRBP CISD3 CITED2 CIZ1 CKAP4 CLASP2 CLCN2 CLCN7 CLIP2 CLK3
CLN6 CLOCK CLPB CLPTM1L CLTB CLUH CMTM7 CNOT6 CNP COBLL1 COG2 COIL COL13A1 COL14A1 COL19A1 COMMD1 COMMD2 COMT COMTD1 COPS5 COPS7B COPS9 COQ5 COQ8B CORO2B
CORO7 CPQ CPSF1 CRBN CRK CRLF3 CRTC1 CSNK1G2 CSNK1G3 CSPP1 CST3 CSTB CT62 CTBP1 CTBP2 CTCF CTNNAL1 CTNNB1 CTR9 CTSB CTU2 CUL4A CUX1 CYB5R3 CYBRD1
CYFIP2 CYREN DBNDD2 DCAF17 DCK DCP1A DCUN1D2 DDHD2 DDI2 DDX1 DDX18 DDX23 DDX50 DDX51 DDX55 DECR2 DEDD DEF8 DEK DENND10 DENND6A DESI2 DGCR8 DGKE DHFR
DHRS13 DHRS3 DHRS7 DHX30 DHX8 DICER1 DIDO1 DLC1 DLST DLX6 DMAC2L DMAP1 DMGDH DNAAF19 DNAAF5 DNAAF8 DNAJC11 DNAJC2 DNAJC5 DNAJC6 DNLZ DNM1 DNMT3A DNMT3B DNPH1
DOC2A DOCK5 DOCK6 DOCK7 DOCK8 DONSON DPH5 DPH7 DPP9 DPY19L1 DPY19L4 DRAP1 DRC4 DSC3 DST DSTYK DTNB DUS1L DUSP13B DUSP16 DUSP22 DYNC1I2 DYNC2I2 DYRK1A E2F3
EBF3 EDC4 EEA1 EEF1D EEF2K EEFSEC EFCAB14 EFNB1 EFR3B EFTUD2 EHD3 EIF2B5 EIF3E EIF3F EIF3G EIF4E2 EIF4ENIF1 EIF5 ELAC1 ELAPOR2 ELAVL1 ELAVL2 ELL3 ELOVL6 EME2
EML3 EMX2 EN2 ENC1 ENGASE ENPP3 EP400 EPB41 EPB41L3 EPB41L4B EPCAM EPHA3 EPHA4 EPHA8 ERC1 ERCC6L2 ERI1 ERLEC1 ERLIN1 ERN1 ESYT1 ETV3 EWSR1 EXD2 EXD3
EXO5 EXOSC3 EXOSC6 EZR FAAH FAAP24 FADD FADS3 FAM133B FAM169A FAM174C FAM187A FAM193A FAM228B FAM3C FAM43A FAM47E FAM53C FASN FASTK FAXC FBH1 FBRS FBXL13 FBXL17
FBXL3 FBXL5 FBXO22 FBXO34 FBXO45 FBXO9 FBXW2 FGF19 FGF9 FGFR1 FHAD1 FHL2 FKBP4 FKBP5 FLOT2 FLT4 FOSL1 FOXB1 FOXC1 FOXK2 FOXN3 FOXRED2 FRA10AC1 FRG1 FRMD5
FRS3 FSTL3 FTCDNL1 FXN FXR1 FZD1 FZD4 FZD5 G2E3 G6PD GABPB1 GABPB2 GALNT2 GAN GARRE1 GARS1 GASK1A GATA2 GATC GCFC2 GCLC GCLM GCN1 GCSH GDNF
GEMIN7 GFER GFM1 GFM2 GFPT1 GFRA3 GFUS GIN1 GINS4 GK5 GLDC GLI3 GNAI1 GNAL GNB2 GNB4 GNG3 GOLGA3 GPATCH2L GPLD1 GPNMB GPR12 GPR137C GPRC5B GRAMD1C
GREB1L GRIK4 GRK2 GRM8 GSE1 GSTCD GTF2H4 GTF3C3 GTPBP3 GUSB H1-0 H3-3A H4C1 H6PD HACD1 HAPSTR1 HARBI1 HCFC1 HDDC2 HDGF HEBP2 HEG1 HELZ HERPUD2 HES6
HEXA HEXB HEXD HEY2 HIC1 HINT3 HIVEP2 HLA-DQA1 HLTF HMG20A HMGA2 HMGB1 HMGN4 HNRNPR HOXB3 HOXB9 HOXD11 HOXD8 HPS1 HS3ST3A1 HSF2BP HSPA12A HSPD1 HSPE1 HSPE1-MOB4
HSPG2 HTR5A HTR7 IBA57 ID2 ID4 IDH1 IDH2 IFFO2 IFI6 IGF2BP2 IGF2BP3 IGFL4 IGHMBP2 IKBKG IKZF3 IL17RC IL18R1 ILDR2 IMPA2 IMPACT IMPDH1 INCA1 INF2 ING2
INPP1 INPP4B INPP5A INPPL1 INSR INTS1 INTS10 INTS12 INTS6 INTU IPO5 IQGAP2 IQSEC1 IRF1 IRS4 ISLR2 ISM1 ISOC1 ITGB5 ITM2B ITPK1 ITPR3 ITSN2 IZUMO4 JADE1
JAKMIP1 JAKMIP2 JMJD1C JMJD4 JMJD8 JUND JUP KAT14 KAT2B KAT6A KCNC4 KCNH1 KCNJ2 KCNMA1 KCNQ5 KCTD15 KCTD18 KCTD6 KCTD7 KCTD8 KDM3B KIAA0232 KIAA0319L KIAA1958 KIF1C
KIF26B KLF6 KLHL17 KLHL9 KLLN KMT2A KMT2C KMT5B KRABD5 KRR1 KRT8 L2HGDH LAGE3 LAMP1 LARGE1 LARP1B LASP1 LATS2 LCP2 LEMD2 LEPR LEPROT LGALSL LGR5 LHPP
LIG4 LIMCH1 LIMD1 LIMD2 LIN7C LMBR1 LMF2 LMO2 LPIN1 LRFN2 LRIG3 LRP6 LRRC37A3 LRRC37B LRRC49 LRRC8C LRRD1 LSG1 LSM14A LSM14B LTBP3 LTV1 LUC7L LUZP1 LY6K
LYPLA1 LZIC MACF1 MAFA MAFG MAGEF1 MALT1 MAML3 MAN2A2 MANEAL MAP3K21 MAP3K4 MAP4K4 MAP4K5 MAPK10 MAPK4 MAPK8 MAPK8IP1 MAPK8IP2 MAPKAPK3 MARCHF10 MARCHF3 MARCHF8 MARF1 MARK4
MARVELD2 MAU2 MAZ MBNL3 MBTPS2 MCFD2 MCM3AP MCMBP MCUB MDM2 MED14 MED23 MEF2C MEMO1 METTL15 METTL21A METTL5 METTL8 METTL9 MFSD1 MFSD6 MGAT1 MGAT5B MIB2 MICU3
MIDEAS MIER2 MIF4GD MINAR1 MINDY2 MIOS MKNK2 MKRN1 MKRN2 MLXIP MMP15 MNS1 MNT MOB3A MOB4 MON1A MPHOSPH9 MREG MRO MRPL12 MRPL21 MRPL38 MRPL39 MRPL4 MRPL58
MRPS12 MRPS17 MRPS31 MRPS34 MRPS6 MSANTD2 MSH3 MSX1 MT2A MTERF3 MTERF4 MTF1 MTF2 MTFMT MTG1 MTHFD1L MTIF2 MTRFR MTUS1 MXRA7 MYO1B MYO5B MYOF MYOM3 MZT2B
NAA30 NAAA NADK2 NAE1 NAGPA NAV2 NBPF12 NBPF19 NCAPG2 NCAPH2 NCBP1 NCDN NCOA2 NCOA5 NDE1 NDST1 NDST2 NDUFAB1 NDUFAF1 NDUFB10 NDUFB9 NDUFC2 NDUFC2-KCTD14 NDUFS7 NEDD1
NELFB NEO1 NET1 NFAT5 NFATC3 NFE2L2 NFKBIA NFKBIZ NHSL1 NIPBL NIPSNAP2 NKAIN2 NKIRAS1 NME3 NMNAT1 NOC2L NOC3L NOC4L NOL9 NOM1 NOP56 NOTCH1 NOTCH2NLA NOXA1 NOXO1
NPLOC4 NPTX1 NPW NR2F1 NR3C1 NRF1 NRXN2 NSA2 NSD3 NSFL1C NSG2 NSL1 NT5DC3 NTAN1 NTHL1 NTN3 NUDT19 NUDT6 NUF2 NYAP1 OCRL OGFOD3 OGT OLFM1 OPA1
OSBP2 OSTM1 OTUB2 OTUD3 OTUD7B P4HA1 PAAT PAK6 PALLD PAM PAN3 PAQR4 PARM1 PARP12 PAX6 PAXIP1 PBLD PBX1 PBX3 PCBP2 PCED1A PCGF2 PCGF5 PCID2 PCLAF
PCMTD2 PCOLCE PDE6D PDE8A PDGFA PDIA4 PDIA6 PDK3 PDS5A PDSS1 PDXDC1 PDXK PEAK1 PEBP4 PET117 PEX10 PFKFB3 PFN4 PGP PHACTR3 PHF19 PHIP PHLDA3 PHRF1 PIAS3
PIEZO1 PIGO PIK3CB PIM1 PIP4K2B PITHD1 PITPNA PITPNC1 PKM PKMYT1 PKN2 PLCB4 PLCG1 PLD6 PLEC PLEKHG4 PLEKHG5 PLEKHM3 PLEKHO1 PLPP5 PLPP6 PLXDC1 POFUT3 POLB POLE
POLI POLR1B POLR2A POLR2C POLR2H POLR3C POM121 PON2 POU2F2 POU6F2 PPHLN1 PPIA PPIL6 PPIP5K2 PPM1A PPM1L PPP1CC PPP1R12A PPP1R13B PPP1R37 PPP1R3B PPP2R5C PPP3CA PPP6R1 PPP6R3
PRDM10 PRDM11 PRDM4 PRELID3A PRICKLE2 PRICKLE4 PRKAB1 PRKAB2 PRKAR2A PRKD3 PRKG1 PRMT2IP PRRT2 PRSS23 PRSS27 PSMC2 PSMD14 PSMF1 PSMG3 PSTK PTAR1 PTDSS1 PTEN PTGES2 PTGFRN
PTGR3 PTK7 PTMA PTOV1 PTPA PTPN11 PTPN13 PTPN18 PTPN2 PTPN21 PUM3 PXK PXMP2 PYGL QKI QSER1 R3HCC1 RAB11A RAB11FIP5 RAB3IP RAD52 RANBP17 RANBP9 RAPGEF3 RASD1
RASD2 RBBP5 RBFA RBM45 RBMS3 RBPMS RCCD1 RCN1 RCN2 RCOR1 RCOR2 RCOR3 RDX REEP3 RERE RERG RESF1 REST REXO1 RFFL RFT1 RGL2 RGS5 RGS7 RHBDD2
RHBDD3 RHBDF1 RHCE RHOT2 RHPN2 RIBC1 RIPOR1 RMDN2 RMND5B RNASEH2B RNF11 RNF115 RNF130 RNF135 RNF138 RNF166 RNF170 RNF19B RNF217 RNF24 RNF38 RNPEP ROGDI ROM1 RPH3AL
RPL15 RPL17 RPL17-C18orf32 RPL36A RPL36A-HNRNPH2 RPL37 RPL6 RPN1 RPP21 RPRM RPRML RPS17 RPS26 RPS3 RPS7 RPUSD1 RRM2 RRN3 RRP1 RRP15 RRP1B RSAD1 RSPH3 RTL9 RUSC1
RUSF1 RXYLT1 RYK S100A10 S100A4 SALL1 SAMD11 SAMD4B SAMTOR SAP30 SARAF SARS2 SATB2 SAV1 SCAMP1 SCAND1 SCARB1 SCARB2 SCN8A SCRIB SCRN1 SDE2 SEC13 SEC16A SEC24B
SEC61A2 SECISBP2 SECISBP2L SEH1L SELENBP1 SELENOH SELENOO SEMA3C SEMA3D SEMA6A SENP5 SENP6 SEPHS1 SEPTIN5 SEPTIN9 SERP1 SERP2 SERPINE2 SESN1 SETD2 SF3A3 SFXN1 SGF29 SGMS2 SGO2
SH3BGRL2 SH3GL1 SHF SHISA4 SHOC2 SIAH1 SIAH2 SIDT2 SIK2 SIRAL2 SIX1 SKIDA1 SKIL SLBP SLC12A2 SLC12A7 SLC12A9 SLC16A10 SLC1A1 SLC1A4 SLC20A2 SLC25A10 SLC25A29 SLC25A51 SLC25A6
SLC35A3 SLC35B2 SLC35E2A SLC35E2B SLC35G1 SLC37A3 SLC38A1 SLC39A11 SLC39A13 SLC39A14 SLC39A3 SLC41A2 SLC41A3 SLC44A1 SLC45A3 SLC5A3 SLC66A1 SLC66A2 SLC9A1 SLC9D1 SLX9 SMAD2 SMAD3 SMAD5 SMAD6
SMAD7 SMARCC2 SMARCD2 SMC1A SMG8 SMIM10 SMIM10L1 SMIM12 SMKR1 SMPD2 SMPD4 SMYD2 SNAI1 SNAP47 SNAP91 SNCA SNRK SNX19 SNX24 SOAT1 SOCS2 SOD2 SORBS3 SP3 SPACA9
SPAG7 SPATA20 SPOCK1 SPRED2 SPRING SPSB4 SQSTM1 SRCIN1 SREBF2 SRF SRPK2 SRRM2 SRRM3 SRSF3 SRXN1 SSBP2 ST3GAL6 STAC STARD7 STAT1 STEAP1 STIM2 STK3 STMN3 STMP1
STOML1 STRADB STRIP1 STUB1 STUM STX16 STX16-NPEPL1 STX18 STX8 STXBP5L SUDS3 SUGP1 SUMO2 SUV39H2 SYDE2 SYN1 SYNGR2 SYNJ2 SYNM SYNRG SYT4 TAB2 TACC3 TACO1 TAFA2
TAGLN2 TAOK1 TARBP1 TARS2 TAS1R1 TATDN1 TATDN3 TBC1D10A TBC1D13 TBC1D19 TBC1D5 TBCD TBL1XR1 TBL3 TCAIM TCF3 TCF4 TCP11L1 TDRD7 TDRP TEAD1 TEFM TELO2 TENT2 TES
TET3 TEX261 TEX30 TEX38 TFAP2A TFAP4 TFDP1 TFRC TGFB3 THAP10 THAP3 THBS1 THEM4 THSD4 TIGD1 TIMM29 TIPARP TJP3 TLNRD1 TM7SF3 TMC7 TMCC2 TMEM121 TMEM129 TMEM132B
TMEM150A TMEM187 TMEM222 TMEM242 TMEM263 TMEM41A TMEM43 TMEM70 TNFRSF10C TNIP2 TNPO1 TNPO3 TNRC6A TNRC6C TOB2 TOM1L2 TOP3B TOP6BL TOPBP1 TOR2A TP53I11 TP53TG5 TPD52 TPD52L1 TPH2
TPM1 TPM4 TPPP TPRA1 TRADD TRAK2 TRAM1 TRAM2 TRDMT1 TRIAP1 TRIM11 TRIM13 TRIM24 TRIM3 TRIM36 TRIM47 TRIM67 TRIP4 TRPC4AP TSC2 TSC22D2 TSEN15 TSHR TSHZ1 TSPAN10
TSSK3 TSTD2 TTC21B TTC7A TTI2 TTLL1 TUBB3 TWF1 TXNDC11 TXNDC16 TXNL4A TXNRD1 TXNRD2 TYK2 TYMS UBC UBE2D2 UBE2E3 UBE2F UBE2F-SCLY UBE2H UBE2I UBE2J2 UBE2Q1 UBE2Q2
UBE4B UBTF UBXN2A UCKL1 ULBP1 ULK2 ULK3 UNC119 UNC13A UROS USF2 USP10 USP12 USP14 USP15 USP22 USP25 USP30 USP39 USP45 UXS1 VANGL1 VANGL2 VARS2 VAV2
VKORC1L1 VPS13D VPS16 VPS25 VPS36 VPS37B VPS37D VPS4A VPS51 VPS9D1 VSIR VSTM2L WDR24 WDR36 WDR47 WDR53 WDR74 WDR76 WNK1 WNT2B WNT5A WNT5B WRNIP1 WWTR1 XK
XPO7 XTBD1 XXYLT1 YAF2 YAP1 YBEY YIPF2 YTHDF1 YWHAG YY1 ZBED11 ZBTB21 ZBTB34 ZBTB35 ZBTB4 ZBTB7C ZC3H12A ZC3H6 ZCCHC2 ZDHHC1 ZDHHC4 ZEB2 ZER1 ZFAND5 ZFP30
ZFP62 ZFP69B ZFX ZFYVE9 ZGPAT ZKSCAN2 ZMIZ1 ZMPSTE24 ZNF143 ZNF185 ZNF205 ZNF23 ZNF236 ZNF251 ZNF264 ZNF276 ZNF318 ZNF326 ZNF395 ZNF398 ZNF410 ZNF503 ZNF521 ZNF577 ZNF579
ZNF593 ZNF598 ZNF605 ZNF608 ZNF609 ZNF629 ZNF704 ZNF706 ZNF76 ZNF770 ZNF775 ZNF783 ZNF786 ZNF821 ZNF839 ZNRF2 ZSCAN12 ZSCAN25 ZSCAN30 ZSCAN9 ZZZ3
